Set: regulation of protein binding
Species: Homo sapiens
Database: Harmonizome dataset GO Biological Process Annotations 2023
Description: Any process that modulates the frequency, rate or extent of protein binding. (Gene Ontology, GO_0043393)
Link: http://amigo.geneontology.org/amigo/term/GO_0043393
Set type: biological process
Association: gene-biological process associations from curated gene annotations
Measurement: association by literature curation

Genes (119):
EPB41, HIPK2, EFHB, BAG2, CFHR1, B2M, ZFPM1, USP9X, RPL11, TCF7L2, MARK3, AURKB, STK3, TIAM1, BTBD1, CAV1, CARD16, TRIB3, SORL1, AURKA, PRKCD, NMD3, BMP4, LRRK2, ADD1,
DDX11, DACT1, VTN, SLPI, NVL, PLK1, CFHR5, PARK7, TMBIM6, ACTB, HDAC4, HFE, DNAJB2, NES, SPPL3, DVL1, GOLGA2, TFIP11, PRMT8, HDAC5, PRKN, IFIT1, CDKN1A, DISC1, USP33,
GSK3B, PRMT7, RACK1, SYMPK, PEX14, DTX3L, KDM1A, DERL1, AKTIP, APP, BLK, CRK, FLOT1, IDE, TRIM21, PKD1, ITGB1BP1, PPP2CA, CAMK1, PIN1, BAX, TAF1, MARK2, DKK1, GTF2F1,
GNL3L, SUB1, CFHR2, CARD18, RAPGEF2, LRP1, TLE5, ADD2, CTNNBIP1, RAN, DAB2, RIPK2, STING1, TTBK1, LDLRAP1, BAMBI, MAPK8, PPP1CA, BMP2, IFIT2, PSEN1, RALB, MITD1, CSF3, TMC8,
XIRP1, CSNK1E, CAPRIN2, CLDN5, PRKACA, FKBP1A, AMFR, ROCK1, DRC4, WNT3A, STK4, TERT, AKT1, PDGFB, PSME3IP1, HIP1R, SNAPIN, LRPAP1, STYX
